RANGAP1 (Homo sapiens): relations recorded in curated interaction databases

RANGAP1 interacts with ACTR2 (BioGRID) [PMID 22863883]; ACTR3 (BioGRID) [PMID 22863883]; ALPP (HPRD) [PMID 17000644]; ARHGAP36 (BioGRID) [PMID 32203420]; ARHGEF39 (BioGRID) [PMID 32203420]; ARHGEF6 (IntAct/BioGRID) [PMID 32203420]; ARPC1B (BioGRID) [PMID 22863883]; ARPC2 (BioGRID) [PMID 22863883]; ARRB2 (IntAct/BioGRID) [PMID 17620599, 33649538]; ASXL1 (BioGRID) [PMID 36180891]; ASXL2 (BioGRID) [PMID 30021884, 36180891]; ATG13 (BioGRID) [PMID 35271311]; ATP6AP2 (IntAct/BioGRID) [PMID 26496610]; AURKB (IntAct/BioGRID) [PMID 32707033]; AXIN2 (IntAct/BioGRID) [PMID 24412244]; B2M (IntAct/BioGRID) [PMID 28514442, 33961781]; B3GALT5 (HPRD) [PMID 17000644]; BABAM1 (IntAct/BioGRID) [PMID 19615732]; BAG1 (BioGRID) [PMID 22863883]; BAG3 (BioGRID) [PMID 23824909]; BAP1 (BioGRID) [PMID 35446349]; BCR (IntAct/BioGRID) [PMID 32707033]; BEND3 (HPRD) [PMID 17000644]; BICD2 (BioGRID) [PMID 28718761]; BIRC3 (BioGRID) [PMID 30948266].
RANGAP1 interacts with BRCA1 (BioGRID) [PMID 26831064]; C11orf58 (BioGRID) [PMID 26344197]; C9orf78 (BioGRID) [PMID 35241646]; CALR (BioGRID) [PMID 35831314]; CALU (BioGRID) [PMID 22863883]; CBR1 (DIP) [PMID 21209336]; CCDC93 (BioGRID) [PMID 35271311]; CCL5 (BioGRID) [PMID 21988832]; CCNF (BioGRID) [PMID 33729478, 36114006]; CDC34 (BioGRID) [PMID 29564676]; CDC5L (IntAct/BioGRID) [PMID 20467437]; CDH1 (BioGRID) [PMID 25468996]; CDK1 (BioGRID) [PMID 15037602]; CDK2 (BioGRID) [PMID 15037602]; CEP170 (DIP) [PMID 20386726]; CERT1 (BioGRID) [PMID 26344197]; CFTR (IntAct) [PMID 36012204]; CHD8 (HPRD) [PMID 17000644]; CIC (BioGRID) [PMID 29844126]; CIT (BioGRID) [PMID 31586073]; CLASP2 (DIP) [PMID 20386726]; CLEC14A (BioGRID) [PMID 23979707]; CLIP1 (BioGRID) [PMID 35271311]; CPSF1 (BioGRID) [PMID 26344197]; CPSF4 (BioGRID) [PMID 26344197].
RANGAP1 interacts with CSE1L (DIP) [PMID 21209336]; CSNK1A1 (BioGRID) [PMID 27684187]; CSNK2A1 (BioGRID/HPRD) [PMID 16428860]; CTDSPL2 (IntAct/BioGRID) [PMID 27880917]; CTU1 (DIP) [PMID 21209336]; CUL3 (BioGRID) [PMID 35563538]; CUL7 (BioGRID) [PMID 24711643]; CYLD (BioGRID) [PMID 31762063]; DBNL (BioGRID) [PMID 22863883]; DDI2 (BioGRID) [PMID 27114451]; DDR1 (IntAct) [PMID 22057045]; DDRGK1 (BioGRID) [PMID 32807901]; DDX6 (DIP) [PMID 21209336]; DEPDC1B (IntAct/BioGRID) [PMID 32203420]; DHX30 (HPRD) [PMID 17000644]; DISC1 (IntAct/BioGRID) [PMID 29961565]; DLC1 (IntAct/BioGRID) [PMID 24412244]; DLD (IntAct/BioGRID) [PMID 29128334]; DLST (IntAct/BioGRID) [PMID 29128334]; DNAJC25 (BioGRID) [PMID 33957083]; DYNC1LI1 (BioGRID) [PMID 22939629]; E2F4 (BioGRID) [PMID 35253629]; ECPAS (BioGRID) [PMID 35271311]; EEF1G (BioGRID) [PMID 26344197]; EEF2K (BioGRID) [PMID 22863883].
RANGAP1 interacts with EFL1 (BioGRID) [PMID 22863883]; EFTUD2 (BioGRID) [PMID 22939629, 28515276]; EGFR (BioGRID) [PMID 23956138]; EGLN3 (BioGRID) [PMID 26972000]; ELP1 (DIP) [PMID 21209336]; EMC1 (BioGRID) [PMID 27342126]; EMC2 (BioGRID) [PMID 27342126]; EP300 (BioGRID) [PMID 30110629]; EPB41L2 (BioGRID) [PMID 35831314]; ESR2 (BioGRID) [PMID 29509190]; EVI5 (DIP) [PMID 20386726]; FANCD2 (BioGRID) [PMID 31180492]; FBXO43 (BioGRID) [PMID 34645483]; FNDC3A (BioGRID) [PMID 32963011]; FOXB1 (IntAct/BioGRID) [PMID 25609649]; FOXE1 (IntAct/BioGRID) [PMID 25609649]; FOXJ3 (IntAct/BioGRID) [PMID 25609649]; FOXL1 (IntAct/BioGRID) [PMID 25609649]; FOXQ1 (IntAct/BioGRID) [PMID 25609649]; GABARAPL2 (IntAct) [PMID 17353931]; GBF1 (BioGRID) [PMID 31519766]; GLDC (BioGRID) [PMID 34244482]; GNAI1 (IntAct/BioGRID) [PMID 21988832]; GNAI3 (BioGRID) [PMID 21988832]; GNL1 (BioGRID) [PMID 26344197].
RANGAP1 interacts with GTF3C3 (BioGRID) [PMID 26344197]; H1-6 (IntAct/BioGRID) [PMID 24981860]; H2AC4 (BioGRID) [PMID 27248496]; H2AC8 (BioGRID) [PMID 27248496]; H2AX (BioGRID) [PMID 28242625]; H2BC21 (HPRD) [PMID 17000644]; H3C13 (BioGRID) [PMID 35831314]; H3C14 (BioGRID) [PMID 35831314]; H3C15 (BioGRID) [PMID 35831314]; H4C1 (BioGRID) [PMID 27248496, 30804502]; H4C11 (BioGRID) [PMID 27248496, 30804502]; H4C12 (BioGRID) [PMID 27248496, 30804502]; H4C13 (BioGRID) [PMID 27248496, 30804502]; H4C14 (BioGRID) [PMID 27248496, 30804502]; H4C15 (BioGRID) [PMID 27248496, 30804502]; H4C16 (BioGRID) [PMID 27248496, 30804502]; H4C2 (BioGRID) [PMID 27248496, 30804502]; H4C3 (BioGRID) [PMID 27248496, 30804502]; H4C4 (BioGRID) [PMID 27248496, 30804502]; H4C5 (BioGRID) [PMID 27248496, 30804502]; H4C6 (BioGRID) [PMID 27248496, 30804502]; H4C8 (BioGRID) [PMID 27248496, 30804502]; H4C9 (BioGRID) [PMID 27248496, 30804502]; HLA-B (IntAct) [PMID 17353931]; HNF4A (BIND) [PMID 14988562].
RANGAP1 interacts with HNRNPH1 (BioGRID) [PMID 26760575]; HSPA1A (BioGRID) [PMID 32687490]; HSPA1B (BioGRID) [PMID 32687490]; HSPA7 (BioGRID) [PMID 32687490]; HSPA8 (BioGRID) [PMID 32687490]; HTT (IntAct/BioGRID) [PMID 25959826, 32814053]; HUWE1 (BioGRID) [PMID 22939629]; IPO11 (BioGRID) [PMID 22863883]; IPO5 (BioGRID) [PMID 26344197]; IPO7 (BioGRID) [PMID 35271311]; IPO8 (HPRD) [PMID 9214382]; JUN (IntAct/BioGRID) [PMID 25609649]; KAT6A (IntAct/BioGRID) [PMID 30021884, 36180891]; KBTBD4 (BioGRID) [PMID 33417871]; KDM2A (BioGRID) [PMID 26344197]; KDM4C (IntAct/BioGRID) [PMID 24981860]; KIF14 (BioGRID) [PMID 31586073]; KIF1B (DIP) [PMID 20386726]; KIF1C (DIP) [PMID 20386726]; KIFBP (BioGRID) [PMID 22863883]; KPNA4 (BioGRID) [PMID 35271311]; KPNB1 (IntAct/BioGRID) [PMID 23729730, 26496610, 35271311]; LMBR1L (BioGRID) [PMID 31073040]; LMNA (BioGRID) [PMID 22412018]; LMNB1 (BioGRID) [PMID 35271311].
RANGAP1 interacts with LPP (BioGRID) [PMID 22863883]; LRRK2 (IntAct) [PMID 31046837]; LZTS2 (BioGRID) [PMID 35271311]; MAGEL2 (BioGRID) [PMID 34265304]; MAP3K13 (BioGRID) [PMID 31186535]; MAPRE1 (BioGRID) [PMID 35271311]; MAPT (IntAct) [PMID 35063084]; MED19 (IntAct) [PMID 15175163]; MEPCE (BioGRID) [PMID 17643375]; MIB1 (BioGRID) [PMID 24239288]; MMS19 (BioGRID) [PMID 22678362]; MOCS3 (DIP) [PMID 21209336]; MTMR3 (BioGRID) [PMID 35271311]; MUL1 (BioGRID) [PMID 32005965]; MYC (BioGRID) [PMID 29467282]; MYH9 (DIP) [PMID 20386726]; MYO10 (BioGRID) [PMID 36861887]; MYO18A (IntAct/BioGRID) [PMID 26496610]; MYO1C (DIP) [PMID 20386726]; NAA40 (BioGRID) [PMID 33916271]; NBEAL2 (IntAct) [PMID 29187380]; NCL (BioGRID) [PMID 26344197]; NCOA6 (BioGRID) [PMID 22939629]; NDUFA7 (BioGRID) [PMID 22939629]; NEDD9 (IntAct) [PMID 20360068].
RANGAP1 interacts with NEMP1 (IntAct/BioGRID) [PMID 28514442, 33961781]; NEURL4 (IntAct) [PMID 29426014]; NEUROD6 (IntAct/BioGRID) [PMID 30021884]; NIF3L1 (BioGRID) [PMID 22863883]; NKX2-1 (BioGRID) [PMID 28192407]; NLK (IntAct/BioGRID) [PMID 23602568]; NSUN2 (DIP/BioGRID) [PMID 21209336, 22863883]; NTRK1 (BioGRID) [PMID 25921289]; NUMA1 (BioGRID) [PMID 35271311]; NUP107 (IntAct/BioGRID) [PMID 24927568, 26496610]; NUP153 (IntAct/BioGRID) [PMID 26496610]; NUP160 (DIP) [PMID 21209336]; NUP35 (BioGRID) [PMID 24927568]; NUP85 (BioGRID) [PMID 24927568]; NUP93 (DIP) [PMID 20386726]; NUPR1 (BioGRID) [PMID 32780723]; NUTF2 (BioGRID) [PMID 35271311]; NXF1 (IntAct/DIP/BioGRID) [PMID 10668806, 18596238, 20123736, 21209336]; NXT2 (BioGRID) [PMID 35271311]; OBSL1 (BioGRID) [PMID 24711643]; OGT (BioGRID) [PMID 32994395]; OSGEP (BioGRID) [PMID 22863883]; OTUB1 (IntAct) [PMID 26752685]; P2RY6 (IntAct/BioGRID) [PMID 30833792]; PALS1 (IntAct) [PMID 28514442].
RANGAP1 interacts with PANK4 (BioGRID) [PMID 22863883]; PARP1 (BioGRID) [PMID 35013556]; PBRM1 (BioGRID) [PMID 35831314]; PCBP1 (BioGRID) [PMID 35102251]; PCF11 (BioGRID) [PMID 26344197]; PCGF2 (BioGRID) [PMID 18706886]; PDGFRL (IntAct/BioGRID) [PMID 24412244]; PDHA1 (IntAct/BioGRID) [PMID 29128334]; PDZD8 (BioGRID) [PMID 35271311]; PHLDB2 (DIP) [PMID 20386726]; PHLPP1 (BioGRID) [PMID 33397691]; PLEKHA4 (BioGRID) [PMID 31091453]; PLK1 (IntAct/BioGRID) [PMID 32707033]; PML (BioGRID) [PMID 34795231]; PMS1 (BioGRID) [PMID 17148452]; PNPT1 (BioGRID) [PMID 22939629]; POLR3C (BioGRID) [PMID 26344197]; PPIB (BioGRID) [PMID 22939629]; PPIF (BioGRID) [PMID 22939629]; PPP2R5A (IntAct/BioGRID) [PMID 30021884]; PPP2R5D (BioGRID) [PMID 22863883]; PRC1 (BioGRID) [PMID 31586073]; PRDX6 (BioGRID) [PMID 22939629]; PRKAB1 (IntAct) [PMID 17353931]; PRKN (BioGRID) [PMID 35256949, 35509820, 35987950].
RANGAP1 interacts with PRPF8 (BioGRID) [PMID 22939629]; PSEN1 (IntAct/BioGRID) [PMID 25959826]; PTBP1 (BioGRID) [PMID 26344197]; PTEN (BioGRID) [PMID 31685992]; RAB11A (BioGRID) [PMID 35271311]; RAB25 (BioGRID) [PMID 37232246]; RALY (BioGRID) [PMID 26344197]; RAN (IntAct/BioGRID/HPRD) [PMID 7744835, 8146159, 9219684, 10394366, 16428860, 20805321 and 4 more]; RANBP1 (BioGRID/HPRD) [PMID 16428860, 35271311]; RANBP2 (IntAct/DIP/BioGRID/HPRD) [PMID 9019411, 11709548, 11854305, 12192048, 15037602, 16204249 and 7 more]; RBPJ (IntAct/BioGRID) [PMID 25609649]; RCC1 (IntAct/BioGRID) [PMID 26186194, 28514442, 33961781]; RCHY1 (BioGRID) [PMID 34091597]; RECQL4 (BioGRID) [PMID 29229926]; RGPD1 (BioGRID) [PMID 33961781]; RGPD2 (BioGRID) [PMID 26344197, 33961781]; RGPD5 (BioGRID) [PMID 26344197]; RGPD6 (BioGRID) [PMID 26344197]; RHBDD1 (BioGRID) [PMID 31177093]; RIGI (BioGRID) [PMID 32513696]; RIN3 (IntAct/BioGRID) [PMID 32552912]; RNF123 (BioGRID) [PMID 29676528]; RNF2 (BioGRID) [PMID 24457600]; RNF20 (DIP) [PMID 21209336]; RNF4 (BioGRID) [PMID 29180619].
RANGAP1 interacts with RPRD1B (BioGRID) [PMID 22863883]; RPS6KA5 (IntAct/BioGRID) [PMID 32707033]; RUFY1 (BioGRID) [PMID 36282215]; RUNX1 (BioGRID) [PMID 28533407]; SAE1 (BioGRID/HPRD) [PMID 9920803, 22863883]; SALL1 (BioGRID) [PMID 34795231]; SCARNA22 (BioGRID) [PMID 22751105]; SEC61B (BioGRID) [PMID 32788342]; SEH1L (IntAct/BioGRID) [PMID 26496610]; SENP1 (IntAct/DIP/BioGRID) [PMID 16553580, 17099698, 21930380, 25027693, 25412743, 27344494 and 1 more]; SENP2 (IntAct/DIP/BioGRID) [PMID 12192048, 17099700, 25412743]; SERBP1 (DIP) [PMID 21209336]; SH3GLB1 (BioGRID) [PMID 22863883]; SIRT7 (BioGRID) [PMID 22586326]; SLC16A11 (IntAct) [PMID 28666119]; SLX4 (IntAct) [PMID 19596235]; SNCA (BioGRID) [PMID 36634849]; SNW1 (IntAct/BioGRID) [PMID 20467437]; SOCS6 (BioGRID) [PMID 28883622]; SORD (BioGRID) [PMID 22939629]; SOX2 (IntAct/BioGRID) [PMID 23667531]; SRSF1 (BioGRID) [PMID 35831314]; STAU1 (BioGRID) [PMID 36232890]; STIP1 (BioGRID) [PMID 33239621]; STK4 (IntAct) [PMID 23386615].
RANGAP1 interacts with STOM (HPRD) [PMID 17000644]; SUB1 (BioGRID) [PMID 26344197]; SUMO1 (BIND/IntAct/DIP/BioGRID/HPRD) [PMID 9019411, 9920803, 12924945, 16428860, 16732283, 17000644 and 7 more]; SUMO2 (IntAct/DIP/BioGRID/HPRD) [PMID 9556629, 17000644, 17099698, 17099700, 22194619, 32786267 and 1 more]; SUMO3 (IntAct/HPRD) [PMID 16620772, 17000644]; SUPT5H (BioGRID) [PMID 26344197]; TCF7L2 (IntAct/BioGRID) [PMID 30833792]; TFIP11 (BioGRID) [PMID 35831314]; TGFB1 (BioGRID) [PMID 27684187]; THG1L (BioGRID) [PMID 22863883]; TIMM17A (HPRD) [PMID 17000644]; TIPARP (BioGRID) [PMID 35439318]; TMBIM4 (IntAct) [PMID 17353931]; TMUB1 (BioGRID) [PMID 24240191]; TNIP2 (BioGRID) [PMID 27609421]; TNPO1 (BioGRID) [PMID 35271311]; TOPORS (BioGRID) [PMID 17803295]; TP53 (BioGRID) [PMID 34795231]; TP53RK (BioGRID) [PMID 22863883]; TPD52L2 (BioGRID) [PMID 22863883]; TPRKB (BioGRID) [PMID 22863883]; TRAF6 (IntAct) [PMID 17353931]; TRIM14 (BioGRID) [PMID 29053956]; TRIM25 (BioGRID) [PMID 29117863]; TRIM28 (BioGRID) [PMID 29955894].
RANGAP1 interacts with TRIM67 (BioGRID) [PMID 36215168]; TRMT10A (BioGRID) [PMID 35831314]; TUBB4B (BioGRID) [PMID 35271311]; U2AF2 (BioGRID) [PMID 26344197]; UBA2 (HPRD) [PMID 9920803]; UBE2E3 (BioGRID) [PMID 9920803]; UBE2I (BIND/IntAct/DIP/BioGRID/HPRD) [PMID 9497385, 9920803, 11853669, 12924945, 14578449, 15037602 and 26 more]; UBE2M (BioGRID) [PMID 28581483]; UBR4 (BioGRID) [PMID 26344197]; UBR5 (BioGRID) [PMID 26344197, 28689657]; UFM1 (BioGRID) [PMID 22863883]; URM1 (IntAct/DIP) [PMID 21209336]; USP15 (DIP) [PMID 21209336]; USP47 (DIP) [PMID 21209336]; USPL1 (BioGRID) [PMID 22878415]; VIRMA (BioGRID) [PMID 29507755]; VPS35 (IntAct) [PMID 24980502]; WDR76 (BioGRID) [PMID 27248496]; XPO1 (BioGRID) [PMID 23729730, 26344197, 35271311]; XPO4 (BioGRID) [PMID 35271311]; ZC3H18 (BioGRID) [PMID 29298432]; ZCCHC17 (BioGRID) [PMID 35271311]; ZDHHC5 (IntAct) [PMID 31402609]; ZRANB1 (BioGRID) [PMID 35944360].
RANGAP1 is in a complex with RANBP2 (IntAct) [PMID 14681455, 22194619, 22464730, 27160050]; UBE2I (IntAct) [PMID 14681455, 22194619, 22464730, 27160050].